Set: ulcerative
Species: Homo sapiens
Database: Harmonizome dataset GeneRIF Biological Term Annotations
Set type: biological term
Association: gene-biological term associations from literature-supported statements describing functions of genes
Measurement: association by literature curation

Genes (345):
ABCB1, ACAT2, ACE, ACSM3, ADAM10, ADAM17, ADAM19, ADAM9, ADIPOQ, AHSG, AICDA, AKT1, ALDOB, ANXA2, APC, APEX1, APOA1, APOA4, APOE, APOH, AQP8, ARHGDIA, ARPC2, ATG16L1, BCL3,
BIRC3, BIRC5, BPI, BRAF, BSN, BTNL2, CA2, CALCA, CARD8, CARD9, CASP9, CCL11, CCL2, CCL21, CCL24, CCL26, CCL3, CCND1, CCNY, CCR3, CCR6, CD14, CD209, CD40, CD40LG,
CD55, CD80, CD86, CDH1, CDKN2A, CDX2, CFLAR, CITED2, CLDN1, CLDN2, CLDN4, CLDN7, CLEC2D, CLEC7A, CRHR1, CRHR2, CRP, CTLA4, CTNNB1, CTSG, CXCL10, CXCL11, CXCL13, CXCL8, CXCR3,
CXCR4, CYC1, CYP1A1, DAPK1, DCC, DEFB1, DEFB4A, DLG5, DMBT1, DNMT1, DUOX2, DUOXA2, ECM1, EED, EGFR, EGR1, EIF2S1, ELF3, ENPP2, EPHX1, ESR1, EYA4, F2R, F2RL1, F2RL3,
F5, FABP2, FAS, FCGR2A, FCGR3A, FCGR3B, FHIT, FOXP3, FUT2, GATA3, GPBAR1, GPR35, GRN, GSTM1, GSTP1, GSTT1, HAVCR2, HERC2, HIF1A, HLA-B, HLA-C, HLA-DQB1, HLA-DRB1, HLA-DRB3, HLA-G,
HMGB1, HMGB2, HMOX1, HNF4A, HSD11B1, HSD11B2, HSF2, HSPA1B, HSPA4, IBD5, ICAM1, ICOS, IDO1, IFITM1, IFITM3, IFNG, IGF2, IL10, IL10RA, IL10RB, IL11, IL12B, IL13, IL13RA2, IL17A,
IL17C, IL17F, IL17REL, IL18, IL19, IL1B, IL1RN, IL2, IL20, IL21, IL22, IL23A, IL23R, IL27, IL33, IL33R, IL4, IL5, IL6, IRAK3, IRF5, IRGM, ITGAL, JAK2, KCNN1,
KLF6, KRAS, KRT18, KRT20, KRT7, KRT8, LAMB1, LEP, LEPR, LPL, LRG1, LTF, MADCAM1, MBL2, MDK, MEFV, MFGE8, MICA, MICB, MIF, MIR124-1, MIR143, MIR145, MIR155, MIR196A2,
MIR19A, MIR205, MIR499A, MLH1, MME, MMP1, MMP10, MMP14, MMP3, MMP7, MMP8, MMP9, MPO, MST1, MST1R, MTHFD1, MTHFR, MTR, MUC2, MYB, MYO9B, NAMPT, NAT2, NFATC1, NFE2L2,
NFKB1, NKX2-3, NOD1, NOD2, NOS2, NQO1, NR1H4, NR1I2, NR3C1, NTF3, OCLN, OTUD3, OVGP1, P2RX3, PADI4, PANX1, PECAM1, PER3, PI3, PIK3CA, PLA2G2E, PON1, PPARG, PRDM1, PROSER1,
PRSS1, PTEN, PTGDR2, PTGDS, PTGS1, PTGS2, PTPN11, PTPN2, PTPN22, PTPN6, PTPRS, PTX3, RAB13, RARRES2, RAVER2, RB1, REG1A, REL, RELA, RNF128, RNF186, RUNX3, S100A1, S100A9, S100B,
SCD, SCNN1B, SCNN1G, SDHA, SELE, SERPINA12, SERPINB1, SERPINF1, SERPINH1, SFRP1, SFTPD, SLC16A1, SLC22A4, SLC22A5, SLC26A3, SLC6A14, SLC6A4, SLC9A1, SLC9A3, SLIT2, SMAD3, SMOX, SOCS1, SOCS3, SOD2,
SPP1, ST14, STAT1, STAT3, STAT4, STAT5A, STAT6, TAC1, TACR1, TCF4, TCF7L2, TERF2, TERF2IP, TGFB1, TGFBR1, TIMP1, TIMP4, TJP1, TLR2, TLR4, TLR5, TLR9, TMEFF2, TNF, TNFRSF1A,
TNFRSF1B, TNFRSF6B, TNFRSF8, TNFSF10, TNFSF15, TP53, TP63, TRAF2, TRAF3IP2, TREM1, TWIST1, TXNIP, UQCRQ, VASP, VDR, VEGFA, VIPR1, XBP1, XRCC1, ZAP70
